microRNA set: GO0005671 ada2 gcn5 ada3 transcription activator complex
Species: Mus musculus
Database: miEAA, miRWalk GO mature

microRNAs (9):
mmu-miR-136-5p, mmu-miR-149-5p, mmu-miR-15a-5p, mmu-miR-181a-5p, mmu-miR-324-3p, mmu-miR-340-5p, mmu-miR-34b-5p, mmu-miR-7b-5p, mmu-miR-9-5p
